# negative regulation of T-helper 17 cell differentiation (GO:2000320)

Organism: Rattus norvegicus
Source: miEAA, GO Annotations indirect mature

microRNAs (1):
rno-miR-21-5p
